Transcription factor: N6AMT1 (HemK methyltransferase 2, ETF1 glutamine and histone H4 lysine)
Species: Homo sapiens
Database: TransmiR v3, ChIP-seq

Level 1: binding at a predicted promoter (6):
- hsa-mir-4754
- hsa-mir-1207
- hsa-mir-10394
- hsa-mir-1205
- hsa-mir-5584
- hsa-mir-1206

Level 2: binding at a promoter supported by high-throughput data (1):
- hsa-mir-1204
